acute encephalopathy
Homo sapiens, Harmonizome dataset HPO Gene-Disease Associations

Link: http://compbio.charite.de/hpoweb/showterm?id=HP:0006846
Set type: phenotype
Association: gene-phenotype associations by mapping disease genes to disease phenotypes
Measurement: association by data aggregation

Genes (22):
- ACY1 (aminoacylase 1)
- FOXRED1 (FAD dependent oxidoreductase domain containing 1)
- NDUFA1 (NADH:ubiquinone oxidoreductase subunit A1)
- NDUFA11 (NADH:ubiquinone oxidoreductase subunit A11)
- NDUFAF1 (NADH:ubiquinone oxidoreductase complex assembly factor 1)
- NDUFAF2 (NADH:ubiquinone oxidoreductase complex assembly factor 2)
- NDUFAF3 (NADH:ubiquinone oxidoreductase complex assembly factor 3)
- NDUFAF4 (NADH:ubiquinone oxidoreductase complex assembly factor 4)
- NDUFAF5 (NADH:ubiquinone oxidoreductase complex assembly factor 5)
- NDUFB3 (NADH:ubiquinone oxidoreductase subunit B3)
- NDUFB9 (NADH:ubiquinone oxidoreductase subunit B9)
- NDUFS1 (NADH:ubiquinone oxidoreductase core subunit S1)
- NDUFS2 (NADH:ubiquinone oxidoreductase core subunit S2)
- NDUFS3 (NADH:ubiquinone oxidoreductase core subunit S3)
- NDUFS4 (NADH:ubiquinone oxidoreductase subunit S4)
- NDUFS6 (NADH:ubiquinone oxidoreductase subunit S6)
- NDUFV1 (NADH:ubiquinone oxidoreductase core subunit V1)
- NDUFV2 (NADH:ubiquinone oxidoreductase core subunit V2)
- NUBPL (NUBP iron-sulfur cluster assembly factor, mitochondrial)
- PCCA (propionyl-CoA carboxylase subunit alpha)
- PCCB (propionyl-CoA carboxylase subunit beta)
- SLC25A15 (solute carrier family 25 member 15)
